Organism: Homo sapiens
Source: miEAA, NPInter mature

microRNAs (41):
hsa-miR-3118, hsa-miR-299-3p, hsa-miR-298, hsa-miR-1200, hsa-miR-16-1-3p, hsa-miR-30a-3p, hsa-miR-424-5p, hsa-miR-15b-5p, hsa-miR-612, hsa-miR-376b-3p, hsa-miR-661, hsa-miR-296-3p, hsa-miR-943, hsa-miR-554, hsa-miR-195-3p, hsa-miR-30b-3p, hsa-miR-6088, hsa-miR-28-3p, hsa-miR-134-5p, hsa-miR-1827, hsa-miR-711, hsa-miR-708-3p, hsa-miR-423-5p, hsa-miR-376a-3p, hsa-miR-3139,
hsa-miR-219a-2-3p, hsa-miR-143-3p, hsa-miR-4298, hsa-miR-15b-3p, hsa-miR-4770, hsa-miR-30e-3p, hsa-miR-503-3p, hsa-miR-32-3p, hsa-miR-497-3p, hsa-miR-29b-2-5p, hsa-miR-30d-3p, hsa-miR-30c-1-3p, hsa-miR-652-3p, hsa-miR-1302, hsa-miR-328-3p, hsa-miR-1224-3p

microRNA set: CARS
